Transcription factor: ZNF436 (zinc finger protein 436)
Species: Homo sapiens
Database: ChEA3 tissue library, urinary
Content: genes co-expressed with the factor in samples of this tissue

Co-expressed genes (300):
ZNF737, TOP2B, CCSER1, ATP8B1, LYPD6, MYCL, TRAK1, TBL1XR1, TBX3, SEMA5A, ARFGEF3, ZDHHC20, POGK, POF1B, ACOX1, ADAM10, ZNF443, TANC2, CD46, BRAF, ZNF799, IKZF2, DHRS2, RP11-22C11.1, EHF,
PIK3C2B, ZNF440, AGO4, ARHGAP32, PPARG, SGPL1, ZNF91, ACSM6, ACOX3, GPD2, AHR, PEX13, FER1L4, OXR1, SLC38A2, DDI2, CYP4F12, DENND2D, RP11-507K12.1, SERINC5, TET3, TMEM154, SOS1, RP11-556O9.4, LRRC1,
BNIP3P39, ZNF823, ZNF626, ATP11B, RP11-180P8.4, ZNF252P, ERBB3, ZNF41, PTK6, USP34, TC2N, NIPAL1, CDC42EP3P1, SIDT1, RP11-255H23.2, BMP3, TMEM87B, AC091492.2, ZNF600, ESRP1, RALGAPB, GRHL2, DTX4, AC094019.4, GCNT4,
LNPK, PGAP1, RALGAPA2, ZNF217, SPICE1, BNIP3P8, TP53INP1, CYP4Z2P, ZNF561, TBC1D9, ZNF107, ELK4, ZNF808, NF1, BNIP3P10, CDH1, EXOC4, BNIP3P24, NECTIN4, TP63, ADAD1P2, LYPD6B, THRB, SDR42E1, CRIPTOP5,
DENND4C, ARFGEF2, BLTP1, INPP4A, RP11-8L18.3, GTF2I, ACER2, HEATR5B, USP31, ZNF528, ZFP62, SLC9A2, RELCH, VPS13D, AC006539.3, NCOA3, AC026348.1, PTPRR, SPTSSB, ZNF468, RP5-1049G16.4, SPG11, PLA2G2F, NPEPPS, ZNF680,
ZNF682, KLF5, CROT, NDUFS5P1, GRHL3, PRR14L, LLNLF-18A12.1, TET2, NT5C2, ZBTB7C, ZNF846, KHNYN, CYP4F8, MAML3, RP11-631M21.7, VPS8, REL, CFAP44, ZNF836, KB-1562D12.3, ZNF33A, AC006461.2, GAREM1, CLCN3, MTMR3,
SPIDR, RP11-420A21.1, VPS13C, ZNF525, FRYL, CTNND1, ACAP2, ZMYM2, IQANK1, SNX31, ADNP, ZNF160, VPS13B, SLC2A10, KLF3, ZNF254, NIPAL2, ZNF75BP, PSMD10P1, ATOSA, RNF19A, FAM20B, ICA1, RAPH1, RP11-22B10.3,
EVPL, PUM2, MAPK10, ZNF28, ARFGEF1, CH17-258A22.4, ATP9A, BROX, ZNF586, CYP4B1, RNF128, ENTPD3, CLOCK, CCNG2, SLC25A39P1, ATF7IP2, RP11-488L18.4, ZNF638, FOXA1, LRATD1, OMG, SACK1B, MAST4, HAS3, SCAF11,
PDS5A, RP11-705C15.2, ZFYVE9, OR7A19P, ITSN2, RP4-620E11.4, CMYA5, ZNF816, STXBP5, ZNF552, CXADR, HSPE1P11, RPL37P1, PARP4, ITPRIPL2, GPD1L, SLC38A1, FAT1, CYP19A1, CYP4Z1, ACP6, ADGB, ARAP2, NAALADL2, POLR2J2,
HPGD, ZNF654, RP11-269G24.7, TRERF1, TMC7, FRRS1, DUX4L50, LPP, ZNF700, ZNF708, ACOXL, MAP3K5, RAB27B, FRY, INPP4B, PCNAP1, ZNF776, SCGB2B3P, RABGAP1L, GS1-165B14.2, BNIP3P26, SAMD12, FNTA, LRBA, KB-1562D12.2,
RP11-269G24.8, ANKMY1, EMP2, CENPUP2, B4GALT4, PFN1P2, GJB7, COX6CP14, BTBD8, PADI3, GGNBP1, ANKRD50, LCOR, ANO6, TIGD2, ZNF486, RPL9P30, DUOXA1, RP11-453N18.1, GDAP2, ARL14, MROH3P, NBEAL1, PIGN, ZNF33BP1,
ZNF321P, TNKS2, VSIG2, MAN1A2, USF3, KDM5B, CTD-2331H12.8, RP11-533K9.3, RP11-379F4.1, VSIG10, BLCAP, TBC1D5, GCOM1, BRWD1P3, SESTD1, ZNF81, CCNT2, ZDHHC13, SLK, DDX18P5, BNIP3P25, NPAS2, CTD-2566J3.2, SH3TC2, ESRP2
